# JAK1

Organism: Homo sapiens
Source: Enrichr library KEA 2015
Set type: substrates of a kinase
Resource: http://amp.pharm.mssm.edu/Enrichr

Genes (15):
EIF2AK2, IFNGR1, IL10RA, IL2RB, IL6ST, IL7R, IL9R, IRS1, MAP3K5, PTPN11, STAT1, STAT2, STAT3, SYP, TYK2
